negative regulation of translational initiation
Homo sapiens, Harmonizome dataset GO Biological Process Annotations 2023

Any process that stops, prevents, or reduces the frequency, rate or extent of translational initiation. (Gene Ontology, GO_0045947)

Link: http://amigo.geneontology.org/amigo/term/GO_0045947
Set type: biological process
Association: gene-biological process associations from curated gene annotations
Measurement: association by literature curation

Genes (14):
AGO2, C8orf88, EIF2AK2, EIF2AK4, EIF3E, EIF4EBP1, EIF4EBP2, EIF4EBP3, FMR1, LARP1, PAIP2, PAIP2B, RBM4, TPR
